Organism: Nakaseomyces glabratus CBS 138
Source: Gene Ontology annotations
Aspect: cellular component
Evidence codes: IEA electronic annotation

Genes annotated directly (1):
- RBX1: part of, IEA

GO term: CLRC complex
An cullin-dependent E3 ubiquitin ligase/histone H3-K9 methyltransferase complex essential for heterochromatin assembly by RNAi.
Identifier: GO:0043494
Synonyms: Clr4-Rik1-Cul4 complex; CLRC ubiquitin ligase complex; Rik1 E3 ubiquitin ligase complex; Rik1-E3 ubiquitin ligase complex
Parent terms: is a nuclear ubiquitin ligase complex; is a histone methyltransferase complex; is a Cul4-RING E3 ubiquitin ligase complex
